Organism: Mus musculus
Source: Enrichr library KOMP2 Mouse Phenotypes 2022
Set type: genes associated with a phenotype
Resource: https://www.mousephenotype.org/

Genes (12):
Emg1, Cldn23, Fbxl5, Secisbp2l, Ftsj1, Phactr1, Cdkl2, Sar1b, Hsd17b4, Psat1, Cog2, Fto

Gene set: Decreased Circulating Aspartate Transaminase Level (MP:0005632)
